Structure: embryonic hindgut (part 3 of 3)
Species: Drosophila melanogaster
Database: Alliance of Genome Resources curated wild-type expression
Description: Posterior region of the embryonic gut, posterior to the embryonic midgut. It is divided into 3 domains: small and large intestine and rectum. Border cells separate these three regions.
Identifier: FBbt:00005630
Parent terms: is a hindgut; part of presumptive embryonic/larval digestive system
Child terms with annotated genes: proctodeum (36); embryonic small intestine (47); embryonic large intestine (170); embryonic rectum (50); embryonic precursor of adult hindgut (47)

Genes expressed here, continued:
- ND-20: (embryonic stage 15, RNA in situ); (embryonic stage 14, RNA in situ); 2 more
- ND-23: (embryonic stage 14, RNA in situ); (embryonic stage 16, RNA in situ); 2 more
- ND-30: (embryonic stage 14, RNA in situ); (embryonic stage 15, RNA in situ); 2 more
- ND-42: (embryonic stage 16, RNA in situ); (embryonic stage 13, RNA in situ); 2 more
- ND-51: (embryonic stage 16, RNA in situ); (embryonic stage 13, RNA in situ); 2 more
- ND-B14: (embryonic stage 16, RNA in situ); (embryonic stage 15, RNA in situ); 2 more
- ND-B14.5B: (embryonic stage 16, RNA in situ); (embryonic stage 15, RNA in situ); 2 more
- ND-B22: (embryonic stage 13, RNA in situ); (embryonic stage 14, RNA in situ); 2 more
- ND-PDSW: (embryonic stage 14, RNA in situ); (embryonic stage 15, RNA in situ); 2 more
- Neb-cGP: (embryonic stage 15, RNA in situ); (embryonic stage 14, RNA in situ); 2 more
- neo: (embryonic stage 16, RNA in situ); (embryonic stage 15, RNA in situ); 2 more
- NFAT: (embryonic stage 15, RNA in situ); (embryonic stage 16, RNA in situ); 2 more
- Nha2: (embryonic stage 14, RNA in situ); (embryonic stage 13, RNA in situ); 2 more
- NHP2 (NHP2): (embryonic stage 15, RNA in situ); (embryonic stage 16, RNA in situ); 2 more
- NKCC: (embryonic stage 10, RNA in situ) PMID:19828839; (embryonic stage 9, RNA in situ) PMID:19828839; 4 more
- NLaz: (embryonic stage 13, RNA in situ) PMID:10949044
- Nle: (embryonic stage 14, RNA in situ); (embryonic stage 13, RNA in situ); 2 more
- nmd (no mitochondrial derivative): (embryonic stage 13, RNA in situ); (embryonic stage 15, RNA in situ); 2 more
- Nmd3 (Nonsense-mediated mRNA 3): (embryonic stage 16, RNA in situ); (embryonic stage 15, RNA in situ); 2 more
- Noa36: (embryonic stage 13, RNA in situ); (embryonic stage 16, RNA in situ); 2 more
- noc: (embryonic stage 14, RNA in situ); (embryonic stage 13, RNA in situ); 2 more
- Noc2: (embryonic stage 13, RNA in situ); (embryonic stage 15, RNA in situ); 2 more
- Noc3: (embryonic stage 13, RNA in situ); (embryonic stage 15, RNA in situ); 2 more
- nop5: (embryonic stage 14, RNA in situ); (embryonic stage 16, RNA in situ); 2 more
- Nrg: (embryonic stage 16, RNA in situ); (embryonic stage 14, RNA in situ); 2 more
- nrv2: (embryonic stage 15, RNA in situ); (embryonic stage 14, RNA in situ); 2 more
- Ns2: (embryonic stage 13, RNA in situ); (embryonic stage 16, RNA in situ); 2 more
- nst: (embryonic stage 14, RNA in situ); (embryonic stage 13, RNA in situ); 2 more
- Nsun5: (embryonic stage 13, RNA in situ); (embryonic stage 16, RNA in situ); 2 more
- numb: (embryonic stage 13, RNA in situ); (embryonic stage 16, RNA in situ); 2 more
- nw: (embryonic stage 15, RNA in situ); (embryonic stage 14, RNA in situ); 2 more
- Nxt1: (embryonic stage 14, RNA in situ); (embryonic stage 16, RNA in situ); 2 more
- nyo: (embryonic stage 14, RNA in situ); (embryonic stage 15, RNA in situ); 2 more
- odd: (embryonic stage 16, RNA in situ); (embryonic stage 14, RNA in situ); 2 more
- ogre: (embryonic stage 13, RNA in situ); (embryonic stage 15, RNA in situ); 2 more
- ome: (embryonic stage 15, RNA in situ); (embryonic stage 13, RNA in situ); 2 more
- Orp8 (Oxysterol-binding protein-related protein 8): (embryonic stage 15, RNA in situ); (embryonic stage 16, RNA in situ); 2 more
- Osbp: (embryonic stage 16, RNA in situ); (embryonic stage 15, RNA in situ); 2 more
- Oseg4: (embryonic stage 14, RNA in situ); (embryonic stage 16, RNA in situ); 2 more
- Osi17 (Osiris 17): (embryonic stage 14, RNA in situ); (embryonic stage 15, RNA in situ); 2 more
- Osi2: (embryonic stage 16, RNA in situ); (embryonic stage 13, RNA in situ); 2 more
- Ost48: (embryonic stage 13, RNA in situ); (embryonic stage 16, RNA in situ); 2 more
- otp: (embryonic stage 15, in situ reporter) PMID:11850413; (embryonic stage 13, RNA in situ); 4 more
- p120ctn: (embryonic stage, immunohistochemistry) PMID:12551951
- p130CAS (p130CAS): (embryonic stage 14, RNA in situ); (embryonic stage 15, RNA in situ); 2 more
- P32: (embryonic stage 14, RNA in situ); (embryonic stage 15, RNA in situ); 2 more
- p38b: (embryonic stage 14, RNA in situ); (embryonic stage 13, RNA in situ); 2 more
- P58IPK: (embryonic stage 16, RNA in situ); (embryonic stage 15, RNA in situ); 2 more
- papi: (embryonic stage 14, RNA in situ); (embryonic stage 16, RNA in situ); 2 more
- par-6: (embryonic stage 13, immunohistochemistry) PMID:11146625
- pasi1: (embryonic stage 13, RNA in situ); (embryonic stage 14, RNA in situ); 2 more
- Past1: (embryonic stage 14, RNA in situ); (embryonic stage 16, RNA in situ); 2 more
- path: (embryonic stage 15, RNA in situ); (embryonic stage 16, RNA in situ); 2 more
- Pbgs: (embryonic stage 16, RNA in situ); (embryonic stage 14, RNA in situ); 2 more
- pbl: (embryonic stage 16, immunohistochemistry) PMID:10640710; (embryonic stage 12, RNA in situ) PMID:23041176
- Pcl: (embryonic stage 13, RNA in situ); (embryonic stage 14, RNA in situ); 2 more
- PCNA (Proliferating cell nuclear antigen): (embryonic stage 15, RNA in situ); (embryonic stage 16, RNA in situ); 2 more
- Pde8: (embryonic stage 16, RNA in situ); (embryonic stage 14, RNA in situ); 2 more
- pdgy: (embryonic stage 16, RNA in situ); (embryonic stage 15, RNA in situ); 2 more
- Pdhb: (embryonic stage 16, RNA in situ); (embryonic stage 15, RNA in situ); 2 more
- Pdp1: (embryonic stage 13, RNA in situ) PMID:10926776; (embryonic stage 12, RNA in situ) PMID:10926776; 2 more
- Pdss2 (Decaprenyl diphosphate synthase subunit 2): (embryonic stage 16, RNA in situ); (embryonic stage 13, RNA in situ); 2 more
- peng: (embryonic stage 13, RNA in situ); (embryonic stage 15, RNA in situ); 2 more
- Pfas: (embryonic stage 14, RNA in situ); (embryonic stage 13, RNA in situ); 2 more
- Pgant1: (embryonic stage 14, RNA in situ); (embryonic stage 13, RNA in situ); 2 more
- Pgant6: (embryonic stage 14, RNA in situ); (embryonic stage 16, RNA in situ); 2 more
- Phb1: (embryonic stage 16, RNA in situ); (embryonic stage 14, RNA in situ); 2 more
- Phk-3: (embryonic stage 14, RNA in situ); (embryonic stage 13, RNA in situ); 2 more
- Pitslre (pitslre): (embryonic stage 16, RNA in situ); (embryonic stage 13, RNA in situ); 2 more
- Pka-R2: (embryonic stage 14, RNA in situ); (embryonic stage 15, RNA in situ); 2 more
- Pkg21D (Protein kinase, cGMP-dependent at 21D): (embryonic stage 14, RNA in situ); (embryonic stage 13, RNA in situ); 2 more
- PLCXD: (embryonic stage 15, RNA in situ); (embryonic stage 14, RNA in situ); 2 more
- ple: (embryonic stage 16, RNA in situ); (embryonic stage 13, RNA in situ); 2 more
- PNPase: (embryonic stage 16, RNA in situ); (embryonic stage 15, RNA in situ); 2 more
- pnt: (embryonic stage 16, RNA in situ); (embryonic stage 13, RNA in situ); 2 more
- PNUTS: (embryonic stage 10, RNA in situ) PMID:24204300
- PolD1: (embryonic stage 13, RNA in situ); (embryonic stage 15, RNA in situ); 2 more
- Polr1B: (embryonic stage 16, RNA in situ); (embryonic stage 14, RNA in situ); 2 more
- Polr2E: (embryonic stage 16, RNA in situ); (embryonic stage 15, RNA in situ); 2 more
- PpD3: (embryonic stage 16, RNA in situ); (embryonic stage 14, RNA in situ); 2 more
- prage: (embryonic stage 14, RNA in situ); (embryonic stage 16, RNA in situ); 2 more
- Prat: (embryonic stage 14, RNA in situ); (embryonic stage 16, RNA in situ); 2 more
- Prosalpha6: (embryonic stage 15, RNA in situ); (embryonic stage 16, RNA in situ); 2 more
- Prx5: (embryonic stage 16, RNA in situ); (embryonic stage 13, RNA in situ); 2 more
- ps: (embryonic stage 14, RNA in situ); (embryonic stage 15, RNA in situ); 2 more
- pst: (embryonic stage 16, RNA in situ); (embryonic stage 13, RNA in situ); 2 more
- pths: (embryonic stage 16, RNA in situ); (embryonic stage 13, RNA in situ); 2 more
- PTPMT1: (embryonic stage 15, RNA in situ); (embryonic stage 13, RNA in situ); 2 more
- Ptx1: (embryonic stage 13, RNA in situ); (embryonic stage 14, RNA in situ); 2 more
- Pvf2: (embryonic stage 11, RNA in situ) PMID:11955438; (embryonic stage 10, RNA in situ) PMID:11955438; 1 more
- Pvf3: (embryonic stage 10, RNA in situ) PMID:11955438; (embryonic stage 9, RNA in situ) PMID:11955438; 5 more
- pxb: (embryonic stage 16, RNA in situ); (embryonic stage 14, RNA in situ); 2 more
- pyd: (embryonic stage 13, RNA in situ); (embryonic stage 16, RNA in situ); 2 more
- qsm: (embryonic stage 14, RNA in situ); (embryonic stage 15, RNA in situ); 2 more
- Qsox1: (embryonic stage 15, RNA in situ); (embryonic stage 16, RNA in situ); 2 more
- qua: (embryonic stage 15, RNA in situ); (embryonic stage 13, RNA in situ); 2 more
- r-l: (embryonic stage 16, RNA in situ); (embryonic stage 15, RNA in situ); 2 more
- Rab5: (embryonic stage 15, RNA in situ); (embryonic stage 16, RNA in situ); 2 more
- Rab8: (embryonic stage 13, RNA in situ); (embryonic stage 16, RNA in situ); 2 more
- RagC-D: (embryonic stage 14, RNA in situ); (embryonic stage 16, RNA in situ); 2 more
- Ran: (embryonic stage 16, RNA in situ); (embryonic stage 15, RNA in situ); 2 more
- rau: (embryonic stage 14, RNA in situ); (embryonic stage 16, RNA in situ); 2 more
- Rbf: (embryonic stage 16, RNA in situ); (embryonic stage 14, RNA in situ); 2 more
- Rbp1: (embryonic stage 14, RNA in situ); (embryonic stage 16, RNA in situ); 2 more
- rdx: (embryonic stage 13, RNA in situ); (embryonic stage 16, RNA in situ); 2 more
- ref(2)P: (embryonic stage 14, RNA in situ); (embryonic stage 16, RNA in situ); 2 more
- Reg-5: (embryonic stage 15, RNA in situ); (embryonic stage 16, RNA in situ); 2 more
- RFeSP: (embryonic stage 13, RNA in situ); (embryonic stage 15, RNA in situ); 2 more
- rg: (embryonic stage 15, RNA in situ); (embryonic stage 13, RNA in situ); 2 more
- Rgk1: (embryonic stage 15, RNA in situ); (embryonic stage 13, RNA in situ); 2 more
- RhoGAP68F: (embryonic stage 15, RNA in situ); (embryonic stage 14, RNA in situ); 2 more
- RhoGEF3: (embryonic stage 13, RNA in situ); (embryonic stage 15, RNA in situ); 2 more
- RhoGEF64C: (embryonic stage 16, RNA in situ); (embryonic stage 15, RNA in situ); 2 more
- Rif1: (embryonic stage 16, RNA in situ); (embryonic stage 15, RNA in situ); 2 more
- Rint1: (embryonic stage 16, RNA in situ); (embryonic stage 13, RNA in situ); 2 more
- RNaseZ: (embryonic stage 13, in situ reporter) PMID:23867108
- RnrL: (embryonic stage 13, RNA in situ); (embryonic stage 15, RNA in situ); 2 more
- RnrS (Ribonucleoside diphosphate reductase small subunit): (embryonic stage 13, RNA in situ); (embryonic stage 14, RNA in situ); 2 more
- Roe1: (embryonic stage 16, RNA in situ); (embryonic stage 15, RNA in situ); 2 more
- rols: (embryonic stage 15, RNA in situ); (embryonic stage 16, RNA in situ); 2 more
- Rop: (embryonic stage 14, RNA in situ); (embryonic stage 15, RNA in situ); 2 more
- row: (embryonic stage 15, RNA in situ); (embryonic stage 16, RNA in situ); 2 more
- RPA1 (Replication protein A1): (embryonic stage 13, RNA in situ); (embryonic stage 14, RNA in situ); 2 more
- RPA2: (embryonic stage 14, RNA in situ); (embryonic stage 15, RNA in situ); 2 more
- RpL13A: (embryonic stage 14, RNA in situ); (embryonic stage 13, RNA in situ); 2 more
- RpL3: (embryonic stage 15, RNA in situ); (embryonic stage 14, RNA in situ); 2 more
- rpr: (embryonic stage 11, in situ reporter) PMID:12711543; (embryonic stage 16, RNA in situ); 5 more
- RpS12: (embryonic stage 15, RNA in situ); (embryonic stage 14, RNA in situ); 2 more
- RpS15Ab: (embryonic stage 16, RNA in situ); (embryonic stage 15, RNA in situ); 2 more
- Rrp45: (embryonic stage 13, RNA in situ); (embryonic stage 15, RNA in situ); 2 more
- Rs1: (embryonic stage 14, RNA in situ); (embryonic stage 16, RNA in situ); 2 more
- Rsod: (embryonic stage 13, RNA in situ); (embryonic stage 16, RNA in situ); 2 more
- rst: (embryonic stage 15, RNA in situ); (embryonic stage 14, RNA in situ); 2 more
- rtet: (embryonic stage 14, RNA in situ); (embryonic stage 15, RNA in situ); 2 more
- Sam-S: (embryonic stage 14, RNA in situ); (embryonic stage 13, RNA in situ); 2 more
- Sar1 (Secretion-associated Ras-related 1): (embryonic stage 16, RNA in situ); (embryonic stage 13, RNA in situ); 2 more
- Sarm: (embryonic stage 14, RNA in situ); (embryonic stage 15, RNA in situ); 2 more
- sax: (embryonic stage 16, RNA in situ); (embryonic stage 15, RNA in situ); 2 more
- scat: (embryonic stage 16, RNA in situ); (embryonic stage 15, RNA in situ); 2 more
- Scgdelta: (embryonic stage 16, RNA in situ) PMID:15161095
- schlank: (embryonic stage 16, RNA in situ); (embryonic stage 15, RNA in situ); 2 more
- scrib (scribble): (embryonic stage 16, RNA in situ); (embryonic stage 14, RNA in situ); 2 more
- Sdc: (embryonic stage 14, RNA in situ); (embryonic stage 13, RNA in situ); 2 more
- SdhA: (embryonic stage 13, RNA in situ); (embryonic stage 16, RNA in situ); 2 more
- SdhB: (embryonic stage 13, RNA in situ); (embryonic stage 15, RNA in situ); 2 more
- SdhC: (embryonic stage 13, RNA in situ); (embryonic stage 15, RNA in situ); 2 more
- Sec23: (embryonic stage 14, RNA in situ); (embryonic stage 15, RNA in situ); 2 more
- Sec24CD: (embryonic stage 14, RNA in situ); (embryonic stage 13, RNA in situ); 2 more
- Sec61alpha: (embryonic stage 16, RNA in situ); (embryonic stage 14, RNA in situ); 2 more
- Sec61beta (Sec61 beta subunit): (embryonic stage 15, RNA in situ); (embryonic stage 13, RNA in situ); 2 more
- Sec63: (embryonic stage 13, RNA in situ); (embryonic stage 14, RNA in situ); 2 more
- Sema5c: (embryonic stage 15, RNA in situ); (embryonic stage 14, RNA in situ); 2 more
- Septin2: (embryonic stage 16, RNA in situ); (embryonic stage 15, RNA in situ); 2 more
- Ser: (embryonic stage, in situ reporter) PMID:9716725
- SERCA: (embryonic stage 15, RNA in situ); (embryonic stage 14, RNA in situ); 2 more
- Sf3b3: (embryonic stage 14, RNA in situ); (embryonic stage 13, RNA in situ); 2 more
- sgl: (embryonic stage 13, RNA in situ); (embryonic stage 15, RNA in situ); 2 more
- Shal (Shaker cognate l): (embryonic stage 13, RNA in situ); (embryonic stage 14, RNA in situ); 2 more
- Shark: (embryonic stage 12, RNA in situ) PMID:10716948; (embryonic stage 14, RNA in situ) PMID:10716948; 2 more
- shf: (embryonic stage 13, RNA in situ); (embryonic stage 14, RNA in situ); 2 more
- shg: (embryonic stage 15, RNA in situ); (embryonic stage 16, RNA in situ); 2 more
- shn (schnurri): (embryonic stage 15, RNA in situ); (embryonic stage 13, RNA in situ); 2 more
- shop (shopper): (embryonic stage 15, RNA in situ); (embryonic stage 16, RNA in situ); 2 more
- Shrm: (embryonic stage 16, RNA in situ); (embryonic stage 15, RNA in situ); 2 more
- sim (single-minded): (embryonic stage 11, in situ reporter) PMID:17241775; (embryonic stage 13, immunohistochemistry) PMID:17241775
- sinu: (embryonic stage 13, RNA in situ); (embryonic stage 14, RNA in situ); 2 more
- sip3: (embryonic stage 15, RNA in situ); (embryonic stage 14, RNA in situ); 2 more
- Sirt2: (embryonic stage 13, RNA in situ); (embryonic stage 14, RNA in situ); 2 more
- Sk1: (embryonic stage 16, RNA in situ) PMID:15304339; (embryonic stage 15, RNA in situ) PMID:15304339
- SKIP: (embryonic stage 13, RNA in situ); (embryonic stage 15, RNA in situ); 2 more
- slbo: (embryonic stage 15, immunohistochemistry) PMID:1459454; (embryonic stage 13, RNA in situ) PMID:1459454; 4 more
- sle: (embryonic stage 13, RNA in situ); (embryonic stage 14, RNA in situ); 2 more
- SLIRP1: (embryonic stage 16, RNA in situ); (embryonic stage 13, RNA in situ); 2 more
- slmo (slowmo): (embryonic stage 14, RNA in situ); (embryonic stage 16, RNA in situ); 2 more
- smash: (embryonic stage 14, RNA in situ); (embryonic stage 13, RNA in situ); 2 more
- snsl: (embryonic stage 16, RNA in situ); (embryonic stage 13, RNA in situ); 2 more
- snu (snustorr): (embryonic stage 14, RNA in situ); (embryonic stage 13, RNA in situ); 2 more
- Snx1: (embryonic stage 15, RNA in situ); (embryonic stage 14, RNA in situ); 2 more
- sob: (embryonic stage 14, RNA in situ); (embryonic stage 11, RNA in situ) PMID:20978080; 3 more
- sordd1: (embryonic stage 15, RNA in situ); (embryonic stage 14, RNA in situ); 2 more
- Sox100B: (embryonic stage 14, RNA in situ); (embryonic stage 15, RNA in situ); 2 more
- Sox21b: (embryonic stage 11, RNA in situ) PMID:11731252; (dorsal closure stage, RNA in situ) PMID:11731252; 5 more
- spi: (embryonic stage 15, RNA in situ); (embryonic stage 14, RNA in situ); 2 more
- spict: (embryonic stage 14, RNA in situ) PMID:17220882
- spir: (embryonic stage 13, RNA in situ); (embryonic stage 16, RNA in situ); 2 more
- Sply: (embryonic stage 13, RNA in situ) PMID:15304339; (embryonic stage 16, RNA in situ) PMID:15304339; 6 more
- Spn42Da: (embryonic stage 13, RNA in situ); (embryonic stage 15, RNA in situ); 2 more
- Spn88Ea: (embryonic stage 13, RNA in situ); (embryonic stage 14, RNA in situ); 2 more
- SppL: (embryonic stage 15, RNA in situ); (embryonic stage 13, RNA in situ); 2 more
- Spt-I (Serine palmitoyltransferase subunit I): (embryonic stage 13, RNA in situ); (embryonic stage 16, RNA in situ); 2 more
- Srp19: (embryonic stage 16, RNA in situ); (embryonic stage 15, RNA in situ); 2 more
- SrpRalpha: (embryonic stage 16, RNA in situ); (embryonic stage 15, RNA in situ); 2 more
- Ssrp: (embryonic stage 15, RNA in situ); (embryonic stage 13, RNA in situ); 2 more
- St1: (embryonic stage 14, RNA in situ); (embryonic stage 16, RNA in situ) PMID:23865965; 4 more
- Stat92E: (embryonic stage 13, RNA in situ); (embryonic stage 16, RNA in situ); 2 more
- stau (staufen): (embryonic stage 15, RNA in situ); (embryonic stage 13, RNA in situ); 2 more
- Stt3B: (embryonic stage 14, RNA in situ); (embryonic stage 15, RNA in situ); 2 more
- su(Hw): (embryonic stage 14, RNA in situ); (embryonic stage 16, RNA in situ); 2 more
- Sugb: (embryonic stage 13, RNA in situ); (embryonic stage 15, RNA in situ); 2 more
- Sulf1: (embryonic stage 15, RNA in situ); (embryonic stage 16, RNA in situ); 2 more
- SuUR: (embryonic stage 15, RNA in situ); (embryonic stage 14, RNA in situ); 2 more
- Tailor: (embryonic stage 13, RNA in situ); (embryonic stage 15, RNA in situ); 2 more
- tal-1A (tarsal-less 1A): (embryonic stage 14, RNA in situ); (embryonic stage 13, RNA in situ); 2 more
- tal-2A: (embryonic stage 14, RNA in situ); (embryonic stage 15, RNA in situ); 2 more
- tal-3A: (embryonic stage 15, RNA in situ); (embryonic stage 16, RNA in situ); 2 more
- tal-AA: (embryonic stage 14, RNA in situ); (embryonic stage 15, RNA in situ); 2 more
- tapas: (embryonic stage 16, RNA in situ); (embryonic stage 14, RNA in situ); 2 more
- Tapdelta: (embryonic stage 13, RNA in situ); (embryonic stage 16, RNA in situ); 2 more
- Taz: (embryonic stage 13, RNA in situ); (embryonic stage 14, RNA in situ); 2 more
- TBC1D23: (embryonic stage 13, RNA in situ); (embryonic stage 16, RNA in situ); 2 more
- Tdc1: (embryonic stage 16, RNA in situ); (embryonic stage 14, RNA in situ); 2 more
- Ten-a: (embryonic stage 13, immunohistochemistry) PMID:12175511
- TFAM: (embryonic stage 15, RNA in situ); (embryonic stage 13, RNA in situ); 2 more
- ThrRS: (embryonic stage 15, RNA in situ); (embryonic stage 14, RNA in situ); 2 more
- Tif-IA: (embryonic stage 13, RNA in situ); (embryonic stage 14, RNA in situ); 2 more
- Tim10: (embryonic stage 14, RNA in situ); (embryonic stage 16, RNA in situ); 2 more
- Tim9a (Tim9a): (embryonic stage 14, RNA in situ); (embryonic stage 13, RNA in situ); 2 more
- tkv: (embryonic stage 15, RNA in situ); (embryonic stage 14, RNA in situ); 2 more
- Tm1: (embryonic stage 16, RNA in situ); (embryonic stage 14, RNA in situ); 2 more
- TM9SF2: (embryonic stage 13, RNA in situ); (embryonic stage 14, RNA in situ); 2 more
- Tmem214: (embryonic stage 14, RNA in situ); (embryonic stage 13, RNA in situ); 2 more
- Tmhs: (embryonic stage 14, RNA in situ); (embryonic stage 16, RNA in situ); 2 more
- tmod: (embryonic stage 13, RNA in situ); (embryonic stage 16, RNA in situ); 2 more
- Tom20: (embryonic stage 15, RNA in situ); (embryonic stage 13, RNA in situ); 2 more
- Tom40: (embryonic stage 14, RNA in situ); (embryonic stage 15, RNA in situ); 2 more
- Tom70: (embryonic stage 13, RNA in situ); (embryonic stage 15, RNA in situ); 2 more
- tou: (embryonic stage 15, RNA in situ); (embryonic stage 13, RNA in situ); 2 more
- TppII: (embryonic stage 13, RNA in situ); (embryonic stage 16, RNA in situ); 2 more
- TRAM: (embryonic stage 15, RNA in situ); (embryonic stage 13, RNA in situ); 2 more
- Trap1: (embryonic stage 11, RNA in situ) PMID:10960787; (embryonic stage 13, RNA in situ) PMID:10960787; 2 more
- Trl: (embryonic stage 15, RNA in situ); (embryonic stage 14, RNA in situ); 2 more
- trn: (embryonic stage 13, RNA in situ); (embryonic stage 14, RNA in situ); 2 more
- Ts: (embryonic stage 14, RNA in situ); (embryonic stage 13, RNA in situ); 2 more
- Tsf2: (embryonic stage 14, RNA in situ); (embryonic stage 16, RNA in situ); 2 more
- Tsp42Ea: (embryonic stage 15, RNA in situ); (embryonic stage 16, RNA in situ); 2 more
- Tsp42Ed: (embryonic stage 15, RNA in situ); (embryonic stage 13, RNA in situ); 2 more
- Tsp42Ee: (embryonic stage 13, RNA in situ); (embryonic stage 14, RNA in situ); 2 more
- Tsp42Ef: (embryonic stage 15, RNA in situ); (embryonic stage 13, RNA in situ); 2 more
- Tsp66E: (embryonic stage 14, RNA in situ); (embryonic stage 16, RNA in situ); 2 more
- Tsp74F: (embryonic stage 13, RNA in situ); (embryonic stage 16, RNA in situ); 2 more
- Tsp96F: (embryonic stage 15, RNA in situ); (embryonic stage 14, RNA in situ); 2 more
- Ttd14: (embryonic stage 14, RNA in situ); (embryonic stage 15, RNA in situ); 2 more
- ttk: (embryonic stage 15, RNA in situ); (embryonic stage 14, RNA in situ); 2 more
- TTLL15: (embryonic stage 14, RNA in situ); (embryonic stage 13, RNA in situ); 2 more
- ttm50: (embryonic stage 16, RNA in situ); (embryonic stage 14, RNA in situ); 2 more
- tweek: (embryonic stage 15, RNA in situ) PMID:19640479
- twi: (embryonic stage 16, RNA in situ); (embryonic stage 13, RNA in situ); 2 more
- Uba1: (embryonic stage 16, RNA in situ); (embryonic stage 14, RNA in situ); 2 more
- Uba5: (embryonic stage 14, RNA in situ); (embryonic stage 13, RNA in situ); 2 more
- Uck: (embryonic stage 15, RNA in situ); (embryonic stage 14, RNA in situ); 2 more
- Ufc1: (embryonic stage 16, RNA in situ); (embryonic stage 14, RNA in situ); 2 more
- Unc-115a (Uncoordinated 115a): (embryonic stage 14, RNA in situ); (embryonic stage 15, RNA in situ); 2 more
- Unc-115b: (embryonic stage 16, RNA in situ); (embryonic stage 13, RNA in situ); 2 more
- und: (embryonic stage 16, RNA in situ); (embryonic stage 15, RNA in situ); 2 more
- upd1: (embryonic stage 10, RNA in situ) PMID:21965617; (embryonic stage 11, RNA in situ) PMID:21965617; 1 more
- UQCR-6.4: (embryonic stage 14, RNA in situ); (embryonic stage 15, RNA in situ); 2 more
- UQCR-C2: (embryonic stage 15, RNA in situ); (embryonic stage 14, RNA in situ); 2 more
- Usp12-46: (embryonic stage 15, RNA in situ); (embryonic stage 13, RNA in situ); 2 more
- uzip: (embryonic stage 13, RNA in situ); (embryonic stage 14, RNA in situ); 2 more
- ValRS-m: (embryonic stage 15, RNA in situ); (embryonic stage 13, RNA in situ); 2 more
- vari: (embryonic stage 16, RNA in situ); (embryonic stage 15, RNA in situ); 2 more
- Vav: (embryonic stage 15, RNA in situ); (embryonic stage 16, RNA in situ); 2 more
- Vdup1: (embryonic stage 15, RNA in situ); (embryonic stage 16, RNA in situ); 2 more
- Vha100-2: (embryonic stage 14, RNA in situ); (embryonic stage 16, RNA in situ); 2 more
- Vha26: (embryonic stage 16, RNA in situ); (embryonic stage 15, RNA in situ); 2 more
- Vha36-1: (embryonic stage 15, RNA in situ); (embryonic stage 14, RNA in situ); 2 more
- Vha44: (embryonic stage 13, RNA in situ); (embryonic stage 15, RNA in situ); 2 more
- Vha55: (embryonic stage 13, RNA in situ); (embryonic stage 16, RNA in situ); 2 more
- Vha68-2: (embryonic stage 15, RNA in situ); (embryonic stage 16, RNA in situ); 2 more
- VhaAC39-1: (embryonic stage 15, RNA in situ); (embryonic stage 16, RNA in situ); 2 more
- VhaM9.7-b: (embryonic stage 14, RNA in situ); (embryonic stage 15, RNA in situ); 2 more
- vig: (embryonic stage 13, RNA in situ); (embryonic stage 16, RNA in situ); 2 more
- Vinc: (embryonic stage 16, RNA in situ); (embryonic stage 14, RNA in situ); 2 more
- vri: (embryonic stage 14, RNA in situ); (embryonic stage 16, RNA in situ); 2 more
- Vrp1: (embryonic stage 13, RNA in situ); (embryonic stage 15, RNA in situ); 2 more
- vtd: (embryonic stage 16, RNA in situ); (embryonic stage 14, RNA in situ); 2 more
- vvl: (embryonic stage 12, RNA in situ) PMID:20171201; (embryonic stage 14, RNA in situ) PMID:20171201; 2 more
- wbl: (embryonic stage 15, RNA in situ); (embryonic stage 16, RNA in situ); 2 more
- wds: (embryonic stage 15, RNA in situ); (embryonic stage 13, RNA in situ); 2 more
- wg: (embryonic stage 13, RNA in situ); (embryonic stage 13, RNA in situ) PMID:11784087; 3 more
- wkd: (embryonic stage 16, RNA in situ); (embryonic stage 14, RNA in situ); 2 more
- Wnt4: (embryonic stage 14, RNA in situ); (embryonic stage 16, RNA in situ); 2 more
- wrm1: (embryonic stage 16, RNA in situ); (embryonic stage 15, RNA in situ); 2 more
- wrm2: (embryonic stage 14, RNA in situ); (embryonic stage 16, RNA in situ); 2 more
- WRNexo: (embryonic stage 16, RNA in situ); (embryonic stage 14, RNA in situ); 2 more
- wus: (embryonic stage 13, RNA in situ); (embryonic stage 15, RNA in situ); 2 more
- Xbp1: (embryonic stage 14, RNA in situ); (embryonic stage 16, RNA in situ); 2 more
- yellow-e3: (embryonic stage 16, RNA in situ); (embryonic stage 14, RNA in situ); 2 more
- yem: (embryonic stage 14, RNA in situ); (embryonic stage 13, RNA in situ); 2 more
- yin: (embryonic stage 16, RNA in situ); (embryonic stage 13, RNA in situ); 2 more
- YME1L: (embryonic stage 14, RNA in situ); (embryonic stage 16, RNA in situ); 2 more
- zfh2: (embryonic stage 13, RNA in situ); (embryonic stage 15, RNA in situ); 2 more
- Zn72D: (embryonic stage 14, RNA in situ); (embryonic stage 16, RNA in situ); 2 more
- ZnT41F: (embryonic stage 14, RNA in situ); (embryonic stage 15, RNA in situ); 2 more

Further genes annotated to more specific terms (96):
AOX3, CG11241, CG13551, CG6409, Acox57D-d, arm, CG10657, hh, inaE, CG15629, CG5541, CG13616, CG31343, eve, CDase, Rab23, CG31036, mey, Ect3, otk, Ugt303B3, sqh, Dr, apt, CG31676,
Spn27A, CG2157, Pld, CG30043, CG32354, CG32564, run, CG4267, CG33110, CG14107, ckn, Hexo1, PGRP-LC, ringer, bab1, CG6125, Rchy1, jing, CG7536, CG3604, emc, hui, CG34375, NC2beta, Picot,
fus, Notum, Lgr1, Pax, pyr, disco, Cht2, Cyp28a5, bin, kar, dar1, Osi14, Pdk1, CG9663, Nmdmc, CG7016, insc, sit, lncRNA:CR46450, Zasp52, Toll-7, Rnp4F, Cht10, Prx2, Poxm,
Hmgcr, CG16959, GlcAT-P, Irk2, amd, CG42342, 18w, OtopLb, spz, CG3939, CG9411, CG7720, Wnt2, ths, CG7299, pnr, CG15097, CG9427, sigmar, CG5618, AP-2alpha
